# autosomal recessive Robinow syndrome 2

Organism: Rattus norvegicus
Source: Alliance of Genome Resources disease annotations
Evidence codes: IEA electronic annotation

A Robinow syndrome characterized bypostnatal mesomelic short stature and relative macrocephaly as well as dysmorphic facial features, including frontal bossing, hypertelorism, prominent eyes, wide short nose with anteverted nares, and triangular mouth that has material basis in homozygous or compound heterozygous mutation in the NXN gene on chromosome 17p13.

Associated genes (1):
- Nxn (nucleoredoxin): implicated via orthology, IEA based on NXN (Hsa)

Identifier: DOID:0060974
Synonyms: NXN-RELATED CONDITION; RRS2
Parent terms: is a autosomal recessive disease; is a Robinow syndrome
